ovary epithelial cancer
Homo sapiens, Rat Genome Database disease ontology annotations

An ovarian cancer that is derives from ovarian surface epithelium.

Identifier: DOID:2152
Synonyms: epithelial tumor of ovary; malignant epithelial tumor of ovary; ovarian epithelial cancer; ovarian surface epithelial-stromal tumor
Parent terms: is a ovarian cancer; is a carcinoma; is a Glandular and Epithelial Neoplasms
Child terms with annotated genes: malignant ovarian surface epithelial-stromal neoplasm (11746); ovarian mucinous neoplasm (1); ovarian endometrial cancer (1); Krukenberg carcinoma (1)
Further genes annotated only to more specific terms: 11722
Evidence codes: HEP high-throughput expression pattern; IAGP association of genotype and phenotype; IDA direct assay; IEP expression pattern

Genes annotated directly (32):
- BRD7 (bromodomain containing 7): severity, IEP PMID:24198243
- RAD50 (RAD50 double strand break repair protein): IAGP from ClinVar PMID:19409520
- BRCA2 (BRCA2 DNA repair associated): IAGP from ClinVar PMID:10644434
- RUNX3 (RUNX family transcription factor 3): IEP PMID:18937968
- PLK1 (polo like kinase 1): disease progression, IEP PMID:14970859
- PLK3 (polo like kinase 3): disease progression, IEP PMID:14970859
- ERCC2 (ERCC excision repair 2, TFIIH core complex helicase subunit): severity, IAGP PMID:19786980
- DAXX (death domain associated protein): IDA PMID:23539629
- H19 (H19 imprinted maternally expressed transcript): disease progression, IAGP PMID:10690526
- AKAP6 (A-kinase anchoring protein 6): susceptibility, IAGP PMID:29979793
- SPINK1 (serine peptidase inhibitor Kazal type 1): disease progression, IEP PMID:15269150
- GSTM1 (glutathione S-transferase mu 1): disease progression, IAGP PMID:17084623
- CCNG1 (cyclin G1): disease progression, IEP PMID:25981880
- NTM (neurotrimin): IEP PMID:16115914
- KIF1B (kinesin family member 1B): susceptibility, IAGP PMID:25854172
- BRCA1 (BRCA1 DNA repair associated): IAGP from ClinVar PMID:21735045
- AURKA (aurora kinase A): disease progression, IEP PMID:18314619
- FUBP1 (far upstream element binding protein 1): IEP PMID:30008853 | exacerbates, IEP PMID:29113212
- CHEK2 (checkpoint kinase 2): IAGP from ClinVar PMID:21876083
- PTGES (prostaglandin E synthase): IEP PMID:17107625
- MSH2 (mutS homolog 2): IAGP from ClinVar PMID:11208710; IAGP from ClinVar PMID:25741868
- SPARC (secreted protein acidic and cysteine rich): IEP PMID:10502421
- HTRA1 (HtrA serine peptidase 1): treatment, HEP PMID:16767218
- CCNB1 (cyclin B1): IEP PMID:19608149
- NME1 (NME/NM23 nucleoside diphosphate kinase 1): IAGP PMID:7622307
- CCR3 (C-C motif chemokine receptor 3): severity, IAGP PMID:20103664
- PMS2 (PMS1 homolog 2, mismatch repair system component): IAGP from ClinVar PMID:25741868
- TAB2 (TGF-beta activated kinase 1 (MAP3K7) binding protein 2): susceptibility, IAGP PMID:31485280
- GSTT1 (glutathione S-transferase theta 1): disease progression, IAGP PMID:17084623
- ASPM (assembly factor for spindle microtubules): IEP PMID:24830737
- SRSF3 (serine and arginine rich splicing factor 3): IEP PMID:23748175
- ERCC1 (ERCC excision repair 1, endonuclease non-catalytic subunit): disease progression, IAGP PMID:18640939

Shown not to apply (1):
RAD51
